microRNA set: AHNAK
Species: Homo sapiens
Database: miEAA, NPInter precursor

microRNAs (2):
hsa-mir-1303, hsa-mir-421
